Organism: Bos taurus
Source: Gene Ontology annotations
Aspect: biological process
Evidence codes: IEA electronic annotation; ISS sequence or structural similarity

Genes annotated directly (3):
- FGF1 (fibroblast growth factor 1): involved in, ISS; IEA
- HDGF (heparin binding growth factor): involved in, ISS
- NKX3-1 (NK3 homeobox 1): involved in, ISS; IEA

Genes annotated directly: involved in, IEA (7):
MDK, TGFB3, LOC618377, HTR2B, SIRT2, TAL1, SHH

Further genes annotated to more specific terms (24):
- ARF6 (ADP ribosylation factor 6)
- AURKB (aurora kinase B)
- CDC14B
- CDC42
- CENPV (centromere protein V)
- CSPP1 (centrosome and spindle pole associated protein 1)
- CUL3 (cullin 3)
- CXCR5 (C-X-C motif chemokine receptor 5)
- DRD2 (dopamine receptor D2)
- DRD3 (dopamine receptor D3)
- ECT2 (epithelial cell transforming 2)
- GIPC1 (GIPC PDZ domain containing family member 1)
- KIF14 (kinesin family member 14)
- KIF20B (kinesin family member 20B)
- MAP10 (microtubule associated protein 10)
- NUP62 (nucleoporin 62)
- PKP4 (plakophilin 4)
- PRKCE (protein kinase C epsilon)
- RHOA (ras homolog family member A)
- SPAST (spastin)
- SSTR5 (somatostatin receptor 5)
- SVIL (supervillin)
- TAS1R2 (taste 1 receptor member 2)
- WNK1 (WNK lysine deficient protein kinase 1)

GO term: positive regulation of cell division
Any process that activates or increases the frequency, rate or extent of cell division.
Identifier: GO:0051781
Synonyms: up regulation of cell division; up-regulation of cell division; upregulation of cell division
Parent terms: is a positive regulation of cellular process; is a regulation of cell division
Regulates: positively regulates cell division
Child terms with annotated genes: positive regulation of cytokinesis (24)
